BMP binding (GO:0036122)
Mus musculus, miEAA, GO Annotations indirect mature

microRNAs (41):
mmu-let-7b-5p, mmu-miR-100-5p, mmu-miR-106a-5p, mmu-miR-1187, mmu-miR-122-5p, mmu-miR-134-5p, mmu-miR-15a-5p, mmu-miR-17-5p, mmu-miR-1903, mmu-miR-20a-5p, mmu-miR-26a-5p, mmu-miR-27a-3p, mmu-miR-301b-3p, mmu-miR-324-3p, mmu-miR-329-3p, mmu-miR-340-5p, mmu-miR-3470b, mmu-miR-34b-5p, mmu-miR-362-3p, mmu-miR-370-3p, mmu-miR-425-5p, mmu-miR-466a-5p, mmu-miR-466d-5p, mmu-miR-466e-5p, mmu-miR-466f-3p,
mmu-miR-466i-5p, mmu-miR-466k, mmu-miR-466l-5p, mmu-miR-466p-5p, mmu-miR-466q, mmu-miR-467f, mmu-miR-503-5p, mmu-miR-544-5p, mmu-miR-6365, mmu-miR-669c-3p, mmu-miR-677-5p, mmu-miR-7073-3p, mmu-miR-7b-5p, mmu-miR-93-5p, mmu-miR-99a-5p, mmu-miR-99b-5p
